# glycerol-3-phosphate catabolic process

Organism: Schizosaccharomyces pombe
Source: Gene Ontology annotations
Aspect: biological process
Evidence codes: IEA electronic annotation

The chemical reactions and pathways resulting in the breakdown of glycerol-3-phosphate, a phosphoric monoester of glycerol.

Genes annotated directly (2):
- gpd1 (glycerol-3-phosphate dehydrogenase Gpd1): involved in, IEA
- gpd2 (glycerol-3-phosphate dehydrogenase Gpd2): involved in, IEA

Identifier: GO:0046168
Synonyms: glycerol-3-phosphate breakdown; glycerol-3-phosphate catabolism; glycerol-3-phosphate degradation
Parent terms: is a glycerol-3-phosphate metabolic process; is a organophosphate catabolic process; is a carbohydrate derivative catabolic process
